microRNA set: GO0071569 protein ufmylation
Species: Homo sapiens
Database: miEAA, miRWalk GO mature

microRNAs (5):
- hsa-miR-155-5p
- hsa-miR-16-5p
- hsa-miR-26b-5p
- hsa-miR-30a-5p
- hsa-miR-744-5p
